# multinodular goiter

Organism: Homo sapiens
Source: Alliance of Genome Resources disease annotations
Evidence codes: IAGP association of genotype and phenotype

A goiter characterized by a multinodular enlargement of the thyroid gland.

Associated genes (1):
- DICER1 (dicer 1, ribonuclease III): implicated, IAGP

Identifier: DOID:0050489
Parent terms: is a nodular goiter
